Organism: Homo sapiens
Source: miEAA, miRTarBase mature

microRNAs (33):
hsa-miR-6499-3p hsa-let-7d-5p hsa-miR-490-3p hsa-miR-6516-5p hsa-miR-3192-5p hsa-miR-193b-3p hsa-miR-6785-5p hsa-miR-193a-3p hsa-miR-6799-5p hsa-miR-1207-5p hsa-miR-6779-5p hsa-miR-455-3p hsa-miR-1827 hsa-miR-3689b-3p hsa-miR-149-3p hsa-miR-940 hsa-miR-1273h-5p hsa-miR-6722-3p hsa-miR-7106-5p hsa-miR-4728-5p hsa-miR-1909-3p hsa-miR-4763-3p hsa-miR-6893-5p hsa-miR-3612 hsa-miR-4537
hsa-miR-6780a-5p hsa-miR-30b-3p hsa-miR-3689c hsa-miR-7851-3p hsa-miR-650 hsa-miR-3689a-3p hsa-miR-6883-5p hsa-miR-6808-5p

microRNA set: SENP5
